DNAJA4 (Homo sapiens): relations recorded in MSigDB transcription factor motif sets

DNAJA4 has its expression controlled by E4F1; FOXA2; FOXL1; JUN; MECOM; MEF2A; MEIS1; POU2F1; SP1; TBP.